# abnormal vascular permeability

Organism: Mus musculus (genes given as human orthologs)
Source: Harmonizome dataset MPO Gene-Phenotype Associations
Set type: phenotype
Association: gene-phenotype associations from phenotyping studies of knockout mice
Measurement: association by various assays depending on phenotype

anomaly in the ability of the blood vessels to permit the passage of substances such as fluid, heat, or gases (Mammalian Phenotype Ontology, MP_0001619)

Genes (52):
- ACTA2 (actin alpha 2, smooth muscle)
- ADORA2B (adenosine A2b receptor)
- ANGPTL4 (angiopoietin like 4)
- ANKRD17 (ankyrin repeat domain 17)
- AQP1 (aquaporin 1 (Colton blood group))
- AXL (AXL receptor tyrosine kinase)
- C1QTNF5 (C1q and TNF related 5)
- C3 (complement C3)
- C4A (complement C4A (Chido/Rodgers blood group))
- CAV1 (caveolin 1)
- CBS (cystathionine beta-synthase)
- CDH5 (cadherin 5)
- CRHR2 (corticotropin releasing hormone receptor 2)
- CRIM1 (cysteine rich transmembrane BMP regulator 1)
- CTTN (cortactin)
- CYSLTR1 (cysteinyl leukotriene receptor 1)
- ESAM (endothelial cell adhesion molecule)
- F2R (coagulation factor II thrombin receptor)
- GAS6 (growth arrest specific 6)
- GATA2 (GATA binding protein 2)
- GPR17 (G protein-coupled receptor 17)
- GSN (gelsolin)
- ID1 (inhibitor of DNA binding 1)
- INS (insulin)
- KIT (KIT proto-oncogene, receptor tyrosine kinase)
- KRT1 (keratin 1)
- LRP5 (LDL receptor related protein 5)
- LTC4S (leukotriene C4 synthase)
- MED1 (mediator complex subunit 1)
- MMP9 (matrix metallopeptidase 9)
- MYOF (myoferlin)
- NDP (norrin cystine knot growth factor NDP)
- NGF (nerve growth factor)
- NOS3 (nitric oxide synthase 3)
- NR1H3 (nuclear receptor subfamily 1 group H member 3)
- NR4A1 (nuclear receptor subfamily 4 group A member 1)
- NT5E (5'-nucleotidase ecto)
- PECAM1 (platelet and endothelial cell adhesion molecule 1)
- PGF (placental growth factor)
- PLAC8 (placenta associated 8)
- PLVAP (plasmalemma vesicle associated protein)
- PROS1 (protein S)
- PTGDR (prostaglandin D2 receptor)
- PTGS2 (prostaglandin-endoperoxide synthase 2)
- RAG1 (recombination activating 1)
- RAMP2 (receptor activity modifying protein 2)
- ROBO4 (roundabout guidance receptor 4)
- SERPING1 (serpin family G member 1)
- TACR1 (tachykinin receptor 1)
- TIMP1 (TIMP metallopeptidase inhibitor 1)
- TRPM4 (transient receptor potential cation channel subfamily M member 4)
- VLDLR (very low density lipoprotein receptor)

Link: http://www.informatics.jax.org/searches/Phat.cgi?id=MP:0001619
